# Apoptosis

Organism: Mus musculus
Source: miEAA, KEGG mature

microRNAs (248):
mmu-let-7b-5p, mmu-miR-101a-3p, mmu-miR-103-3p, mmu-miR-106b-5p, mmu-miR-10a-5p, mmu-miR-10b-5p, mmu-miR-1187, mmu-miR-1188-5p, mmu-miR-1192, mmu-miR-1194, mmu-miR-1195, mmu-miR-1198-5p, mmu-miR-1199-5p, mmu-miR-122-5p, mmu-miR-124-3p, mmu-miR-1249-3p, mmu-miR-1251-5p, mmu-miR-125a-3p, mmu-miR-125b-5p, mmu-miR-1264-3p, mmu-miR-126a-3p, mmu-miR-126a-5p, mmu-miR-129-1-3p, mmu-miR-129-2-3p, mmu-miR-129-5p,
mmu-miR-132-3p, mmu-miR-133a-3p, mmu-miR-134-5p, mmu-miR-136-5p, mmu-miR-138-5p, mmu-miR-139-5p, mmu-miR-143-3p, mmu-miR-145a-5p, mmu-miR-146b-5p, mmu-miR-149-5p, mmu-miR-150-5p, mmu-miR-151-5p, mmu-miR-155-5p, mmu-miR-15a-5p, mmu-miR-16-5p, mmu-miR-17-5p, mmu-miR-181a-5p, mmu-miR-181b-5p, mmu-miR-182-5p, mmu-miR-1839-5p, mmu-miR-187-3p, mmu-miR-188-3p, mmu-miR-1895, mmu-miR-1896, mmu-miR-1898,
mmu-miR-1904, mmu-miR-1936, mmu-miR-1941-5p, mmu-miR-1946a, mmu-miR-1946b, mmu-miR-1954, mmu-miR-1955-3p, mmu-miR-195a-5p, mmu-miR-1969, mmu-miR-196a-5p, mmu-miR-196b-5p, mmu-miR-199a-3p, mmu-miR-19a-3p, mmu-miR-19b-3p, mmu-miR-1b-5p, mmu-miR-200b-3p, mmu-miR-200c-3p, mmu-miR-203-3p, mmu-miR-204-5p, mmu-miR-205-5p, mmu-miR-208a-3p, mmu-miR-208a-5p, mmu-miR-208b-3p, mmu-miR-210-3p, mmu-miR-212-3p,
mmu-miR-214-3p, mmu-miR-217-5p, mmu-miR-21a-5p, mmu-miR-22-3p, mmu-miR-223-3p, mmu-miR-23a-3p, mmu-miR-23a-5p, mmu-miR-23b-3p, mmu-miR-24-3p, mmu-miR-26a-5p, mmu-miR-27a-3p, mmu-miR-290a-5p, mmu-miR-291b-3p, mmu-miR-292a-5p, mmu-miR-296-3p, mmu-miR-297a-5p, mmu-miR-297b-3p, mmu-miR-297b-5p, mmu-miR-297c-5p, mmu-miR-298-5p, mmu-miR-29a-3p, mmu-miR-29a-5p, mmu-miR-29b-1-5p, mmu-miR-29b-3p, mmu-miR-29c-3p,
mmu-miR-301b-3p, mmu-miR-3057-3p, mmu-miR-3064-5p, mmu-miR-3068-5p, mmu-miR-3071-5p, mmu-miR-3074-2-3p, mmu-miR-3075-5p, mmu-miR-3076-5p, mmu-miR-3077-3p, mmu-miR-3079-5p, mmu-miR-3082-5p, mmu-miR-3085-3p, mmu-miR-3089-5p, mmu-miR-3095-5p, mmu-miR-3097-3p, mmu-miR-3098-3p, mmu-miR-30e-5p, mmu-miR-3100-3p, mmu-miR-3102-3p, mmu-miR-3105-3p, mmu-miR-3106-5p, mmu-miR-3109-3p, mmu-miR-3110-5p, mmu-miR-324-3p, mmu-miR-329-3p,
mmu-miR-331-5p, mmu-miR-338-5p, mmu-miR-339-5p, mmu-miR-340-5p, mmu-miR-342-3p, mmu-miR-342-5p, mmu-miR-344-3p, mmu-miR-344c-3p, mmu-miR-344d-3p, mmu-miR-344e-3p, mmu-miR-344f-3p, mmu-miR-346-5p, mmu-miR-3471, mmu-miR-3473b, mmu-miR-3473c, mmu-miR-3473d, mmu-miR-3475-3p, mmu-miR-34a-5p, mmu-miR-34b-5p, mmu-miR-351-5p, mmu-miR-3572-3p, mmu-miR-362-3p, mmu-miR-362-5p, mmu-miR-363-5p, mmu-miR-377-3p,
mmu-miR-378a-3p, mmu-miR-381-3p, mmu-miR-410-3p, mmu-miR-425-5p, mmu-miR-429-3p, mmu-miR-434-3p, mmu-miR-448-3p, mmu-miR-449a-5p, mmu-miR-451a, mmu-miR-466a-3p, mmu-miR-466a-5p, mmu-miR-466b-3p, mmu-miR-466c-3p, mmu-miR-466d-3p, mmu-miR-466d-5p, mmu-miR-466e-3p, mmu-miR-466e-5p, mmu-miR-466f-3p, mmu-miR-466f-5p, mmu-miR-466h-3p, mmu-miR-466i-3p, mmu-miR-466i-5p, mmu-miR-466k, mmu-miR-466l-3p, mmu-miR-466l-5p,
mmu-miR-466m-3p, mmu-miR-466n-3p, mmu-miR-466o-3p, mmu-miR-466p-3p, mmu-miR-466p-5p, mmu-miR-466q, mmu-miR-467a-5p, mmu-miR-467f, mmu-miR-467g, mmu-miR-468-3p, mmu-miR-495-3p, mmu-miR-497a-5p, mmu-miR-499-5p, mmu-miR-500-3p, mmu-miR-501-3p, mmu-miR-503-5p, mmu-miR-504-5p, mmu-miR-509-5p, mmu-miR-5101, mmu-miR-511-3p, mmu-miR-511-5p, mmu-miR-5110, mmu-miR-5114, mmu-miR-5119, mmu-miR-5124a,
mmu-miR-5125, mmu-miR-5127, mmu-miR-5133, mmu-miR-5135, mmu-miR-539-3p, mmu-miR-539-5p, mmu-miR-541-5p, mmu-miR-542-3p, mmu-miR-544-5p, mmu-miR-546, mmu-miR-574-5p, mmu-miR-590-3p, mmu-miR-654-3p, mmu-miR-665-3p, mmu-miR-669a-3-3p, mmu-miR-669a-3p, mmu-miR-669b-5p, mmu-miR-669c-3p, mmu-miR-669d-5p, mmu-miR-669f-3p, mmu-miR-669i, mmu-miR-669j, mmu-miR-669m-3p, mmu-miR-669o-3p, mmu-miR-672-3p,
mmu-miR-672-5p, mmu-miR-674-5p, mmu-miR-679-5p, mmu-miR-683, mmu-miR-686, mmu-miR-697, mmu-miR-704, mmu-miR-706, mmu-miR-709, mmu-miR-717, mmu-miR-758-3p, mmu-miR-759, mmu-miR-767, mmu-miR-7a-5p, mmu-miR-7b-5p, mmu-miR-873a-5p, mmu-miR-876-5p, mmu-miR-878-5p, mmu-miR-881-3p, mmu-miR-883a-3p, mmu-miR-883b-3p, mmu-miR-9-5p, mmu-miR-92a-2-5p
